Smith-Lemli-Opitz syndrome type 2
Homo sapiens, Enrichr library Rare Diseases GeneRIF Gene Lists

Set type: genes associated with a disease
Resource: https://www.ncbi.nlm.nih.gov/gene/about-generif

Genes (9):
BMP2 COL1A1 EBP HSD17B7 IGBP1 MID1 MID2 NSDHL SHH
